# PMC4829114 F1

Organism: Homo sapiens
Source: Enrichr library PFOCR Pathways 2023
Set type: genes read from a pathway figure of a published paper
Resource: https://pfocr.wikipathways.org/

Genes (12):
ABCB1A, CYP2C19, CYP1A2, CYP2C65, ITGA2B, CYP2C66, CYP2B6, ABCB1, CYP2B10, CYP3A4, ITGB3, CYP2C9

Study: PMC4829114
